cellular response to hormone stimulus
Rattus norvegicus, Gene Ontology annotations

Any process that results in a change in state or activity of a cell (in terms of movement, secretion, enzyme production, gene expression, etc.) as a result of a hormone stimulus.

Identifier: GO:0032870
Parent terms: is a response to hormone; is a cellular response to chemical stimulus; is a cellular response to endogenous stimulus
Child terms with annotated genes: hormone-mediated signaling pathway (135); cellular response to leptin stimulus (21); cellular response to gonadotropin stimulus (44); cellular response to parathyroid hormone stimulus (21); cellular response to peptide hormone stimulus (385); cellular response to prostaglandin stimulus (31); cellular response to steroid hormone stimulus (214); cellular response to estrogen stimulus (40); cellular response to jasmonic acid stimulus (3); cellular response to thyroid hormone stimulus (19)
Aspect: biological process
Further genes annotated only to more specific terms: 668
Evidence codes: IBA biological aspect of ancestor; IDA direct assay; IEA electronic annotation; IEP expression pattern; IMP mutant phenotype; ISO sequence orthology

Genes annotated directly (33):
- Aif1 (allograft inflammatory factor 1): involved in, IEP PMID:7769138
- Akt2 (AKT serine/threonine kinase 2): involved in, IEP PMID:15196698
- Aldh2 (aldehyde dehydrogenase 2 family member): involved in, IEP PMID:8749803
- Asns (asparagine synthetase (glutamine-hydrolyzing)): involved in, IEP PMID:1543496
- Cckar (cholecystokinin A receptor): involved in, IEP PMID:12649564; IBA
- Cftr (CF transmembrane conductance regulator): involved in, IEP PMID:17595518
- Cga (glycoprotein hormones, alpha polypeptide): acts upstream of or within, ISO
- Dspp (dentin sialophosphoprotein): involved in, IEP PMID:22946647
- Dusp1 (dual specificity phosphatase 1): involved in, IEP PMID:15358679
- Fos (Fos proto-oncogene, AP-1 transcription factor subunit): involved in, IEP PMID:11460264
- Fosb (FosB proto-oncogene, AP-1 transcription factor subunit): involved in, IEP PMID:11460264
- Hmgcs2 (3-hydroxy-3-methylglutaryl-CoA synthase 2): involved in, IEP PMID:9025717
- Hsd17b3 (hydroxysteroid (17-beta) dehydrogenase 3): involved in, IEP PMID:20204307
- Igfbp2 (insulin-like growth factor binding protein 2): involved in, IEP PMID:16720626
- Igfbp7 (insulin-like growth factor binding protein 7): involved in, IEP PMID:10218947
- Junb (JunB proto-oncogene, AP-1 transcription factor subunit): involved in, IEP PMID:11460264
- Lipc (lipase C, hepatic type): involved in, IEP PMID:12234100
- Ncf2 (neutrophil cytosolic factor 2): involved in, IDA PMID:18298462
- Ncoa1 (nuclear receptor coactivator 1): involved in, IMP PMID:9808623
- Pgf (placental growth factor): involved in, IEP PMID:9400995
- Plod1 (procollagen-lysine, 2-oxoglutarate 5-dioxygenase 1): involved in, IEP PMID:15817667
- Plod2 (procollagen lysine, 2-oxoglutarate 5-dioxygenase 2): involved in, IEP PMID:15817667
- Plod3 (procollagen-lysine, 2-oxoglutarate 5-dioxygenase 3): involved in, IEP PMID:15817667
- Prl (prolactin): involved in, IEP PMID:17873321
- Ramp2 (receptor activity modifying protein 2): involved in, IEP PMID:11549285; IBA
- Rps6kb1 (ribosomal protein S6 kinase B1): involved in, IEP PMID:16717100; IEA
- Rxrg (retinoid X receptor gamma): involved in, IEP PMID:10328854
- Ucp1 (uncoupling protein 1): involved in, IEP PMID:18079609; IEA; ISO
- Ucp2 (uncoupling protein 2): involved in, IEP PMID:18079609
- Ucp3 (uncoupling protein 3): involved in, IEP PMID:17478558
- Ugt1a1 (UDP glucuronosyltransferase family 1 member A1): involved in, IEP PMID:10100302
- Ugt1a5 (UDP glucuronosyltransferase family 1 member A5): involved in, IEP PMID:10100302
- Ugt1a6a (UDP glucuronosyltransferase family 1 member A6a): involved in, IEP PMID:10100302

Genes annotated directly: involved in, IBA (19):
Gnrhr Avpr2 Gpr22 Qrfpr Ncoa2 Avpr1b Ramp3 Ramp1 Npffr1 Oxtr Prokr2 Npffr2 Qrfprl Prokr1 Hcrtr2 Hcrtr1 Ncoa3 Avpr1a Gpr150

Genes annotated directly: involved in, IEA; ISO (4):
- Adra2a (adrenoceptor alpha 2A)
- Ghr (growth hormone receptor)
- Inpp5k (inositol polyphosphate-5-phosphatase K)
- Stat3 (signal transducer and activator of transcription 3)

Genes annotated directly: involved in, ISO (8):
Cacna1h, Cyp11b2, Cyp11b3, Robo2, Slit2, Slit3, Socs2, Stat5b

Genes annotated directly: involved in, IEA (5):
Esr1, Esr2, Lhcgr, Pparg, Ptprv
